# Pancreatic Ducts

Organism: Homo sapiens
Source: miEAA, miRWalk Organs mature

microRNAs (1):
- hsa-miR-146a-5p
